Orbital melanoma
Homo sapiens, Enrichr library Rare Diseases AutoRIF ARCHS4 Predictions

Set type: genes associated with a disease
Resource: https://amp.pharm.mssm.edu/geneshot/

Genes (200):
ABCC1, ABCD1, ACADVL, ACIN1, ACTN4, ADIPOR2, AKT1, ANAPC2, ANKRD52, ANO6, AP1B1, APH1A, ARFGEF2, ARHGEF11, ARHGEF2, ATXN2L, BAG6, BLTP2, CALR, CAPNS1, CARM1, CCAR2, CCDC71, CDK2, CENPB,
CERS2, CHPF2, CLCN7, CLPTM1, CLUH, CMTR1, CNOT1, CRTAP, CTSA, CYFIP1, DCAF15, DDX42, DHX37, DHX38, DIAPH1, DIDO1, DLST, DNM2, EHBP1L1, EIF3B, EIF4G1, EIF4H, ERF, ESRRA, ESYT2,
ETF1, FAM120A, FHOD1, FLII, FURIN, GAK, GANAB, GATAD2A, GCN1, GLUD1, GRAMD4, HCFC1, HDGF, HDLBP, HIRA, HNRNPL, HNRNPUL1, HTT, HUWE1, ILRUN, INCENP, INF2, INPPL1, INTS1, IPO7,
ISY1-RAB43, KDM5C, KHNYN, KHSRP, KIF1C, KLF16, LAMP1, LARP1, LMNB1, LMNB2, LONP1, LRRC59, MAFG, MAN2B1, MAPKAP1, MAPKAPK2, MFN2, MGAT1, MINK1, MLEC, MOGS, MYBBP1A, MYH9, MYO18A, MYO9B,
NACC1, NAGLU, NCOR2, NDST1, NELFB, NEURL4, NFE2L1, NOMO1, NOP9, NPLOC4, NUCB1, NUP153, NUP98, OGDH, OGFR, P4HB, PABPC4, PACSIN2, PARP4, PES1, PHRF1, PIEZO1, PLCB3, PLEKHM2, PLXND1,
PNPLA6, POM121, PPP6R1, PRKCSH, PRPF19, PRPF8, PRRC2A, PSMD3, PTBP1, PTPA, PTPN11, RAB35, RAB5C, RAD23B, REXO1, RPS6KA4, RPTOR, RRBP1, SART1, SBF1, SCAF1, SDF4, SEC16A, SEC61A1, SENP3,
SEPTIN9, SF1, SLC12A4, SLC38A10, SLC39A7, SLC4A2, SMG5, SND1, SP1, SRCAP, SRRT, STIM1, SUPT6H, SURF4, SYMPK, SZRD1, TAOK2, TATDN2, TBC1D2B, TBC1D9B, TFDP1, TGOLN2, TJP2, TLN1, TMBIM1,
TMEM127, TPP1, TRAPPC10, TRIM28, TRIP12, TRRAP, U2AF2, UBE3C, UBP1, UBR4, UBTF, UPF1, USF2, USP19, USP24, VARS1, WDR1, WDR81, XAB2, YBX3, ZC3H7B, ZDHHC5, ZFP91, ZNF592, ZNF865
